Curated Gene Ontology annotations of one organism
Evidence codes: IPI physical interaction; ISS sequence or structural similarity

protein binding (molecular function, GO:0005515)
- DPP4 (Dipeptidyl peptidase 4): enables, IPI with UniProtKB:A0A2R4KP93 PMID:29669833; enables, IPI with UniProtKB:K9N5Q8 PMID:29669833

mitochondrial inner membrane (cellular component, GO:0005743)
- MT-CYB (Cytochrome b): located in, ISS

Organism: Pipistrellus pipistrellus
